# coumarin metabolic process

Organism: Canis lupus familiaris
Source: Gene Ontology annotations
Aspect: biological process
Evidence codes: IEA electronic annotation

The chemical reactions and pathways involving coumarins, compounds derived from the phenylacrylic skeleton of cinnamic acids.

Genes annotated directly (3):
- CYP2A13 (cytochrome P450 family 2 subfamily A polypeptide 13): involved in, IEA
- CYP2A7 (cytochrome P450, family 2, subfamily A, polypeptide 7): involved in, IEA
- CYP2D6: involved in, IEA

Identifier: GO:0009804
Synonyms: coumarin metabolism
Parent terms: is a phenylpropanoid metabolic process
